Disease: Eosinophilia
Species: Rattus norvegicus
Database: Rat Genome Database disease ontology annotations
Description: Abnormal increase of EOSINOPHILS in the blood, tissues or organs.
Identifier: DOID:9001371
Synonyms: Eosinophilias; Tropical Eosinophilia; Tropical Eosinophilias
Parent terms: is a leukocyte disease
Child terms with annotated genes: Omenn syndrome (3); myeloproliferative disorder with eosinophilia (1); immunodeficiency 71 (1); eosinophilic esophagitis (13); eosinophilic gastroenteritis (6); Eosinophilic Pustular Folliculitis (1); Autoinflammation, Immune Dysregulation, and Eosinophilia (2); hypereosinophilic syndrome (30)
Evidence codes: IAGP association of genotype and phenotype; IDA direct assay; IEP expression pattern; ISO sequence orthology

Genes annotated directly (22):
- Kng2 (kininogen 2): IDA PMID:1937926
- Pdgfra (platelet derived growth factor receptor alpha): ISO PMID:15284118; ISO PMID:23114151
- Il5ra (interleukin 5 receptor subunit alpha): ISO PMID:21762978
- Ccl11 (C-C motif chemokine ligand 11): ISO PMID:19296494
- Tlr2 (toll-like receptor 2): ISO from CTD PMID:26882889
- Sharpin (SHANK-associated RH domain interactor): ISO from CTD PMID:19650867
- Il5 (interleukin 5): IEP PMID:11884473; ISO from CTD PMID:11006010; ISO PMID:14581138; 1 more | severity, ISO PMID:18395252 | treatment, ISO PMID:1699772
- Cebpb (CCAAT/enhancer binding protein beta): ISO PMID:24078688
- Cyba (cytochrome b-245 alpha chain): IAGP PMID:19406829
- Abcb1a (ATP binding cassette subfamily B member 1A): ISO PMID:24717943
- Tlr4 (toll-like receptor 4): ISO from CTD PMID:26882889
- Ccl24 (C-C motif chemokine ligand 24): ISO PMID:19296494
- Rag2 (recombination activating 2): ISO from CTD PMID:27315767
- Gata3 (GATA binding protein 3): ISO from CTD PMID:27315767
- Bdkrb2 (bradykinin receptor B2): ISO PMID:10385260
- Ccl17 (C-C motif chemokine ligand 17): severity, ISO PMID:18395252
- Ccl26 (C-C motif chemokine ligand 26): ISO PMID:15947325; ISO PMID:19296494
- Cyba<mesSdi>: IAGP PMID:19406829
- Myd88 (MYD88, innate immune signal transduction adaptor): ISO from CTD PMID:26882889
- Ccr3 (C-C motif chemokine receptor 3): ISO PMID:17983872
- Fip1l1 (factor interacting with PAPOLA and CPSF1): ISO PMID:23114151
- Plaa (phospholipase A2, activating protein): ISO from ClinVar PMID:16199547

Further genes annotated to more specific terms (42):
Pdgfrb, Nos2, Sin3a, F5, Col9a3, Ang, RT1-Db1, Cxcl10, Ptgdr2, Rag1, Ankrd11, Cd40lg, Il1rn, Itgb2, Pecam1, Tnfsf8, Tgfb1, Nos3, Cyp2c6, Tbxa2r, Il10, Ankrd27, Ighe, Epas1, Afg3l2,
Ccl1, Cxcl9, Cd44, C3, RT1-Ba, Tslp, Il13, Adam8, Jak1, Scgb1a1, Abcg5, Fgfr2, Zmynd11, Arpc1b, Dclre1c, Ccl2, Osmr
